# PMC3102668-pone.0019774.s021.xls-LR5 Vs LR4-up Regulation-Pig Gene Symbol

Organism: Homo sapiens
Source: Enrichr library Rummagene signatures
Set type: gene sets mined from supplementary tables of open-access papers
Resource: https://rummagene.com/

Labelled up (22):
- HSP90B2P (heat shock protein 90 beta family member 2, pseudogene)
- SLC2A4 (solute carrier family 2 member 4)
- IDH3B (isocitrate dehydrogenase (NAD(+)) 3 non-catalytic subunit beta)
- COX7C (cytochrome c oxidase subunit 7C)
- AKR1B1 (aldo-keto reductase family 1 member B)
- MYH7 (myosin heavy chain 7)
- CKM (creatine kinase, M-type)
- RPSA2 (ribosomal protein SA 2)
- RPSA (ribosomal protein SA)
- GHR (growth hormone receptor)
- MYL11 (myosin light chain 11)
- CDH5 (cadherin 5)
- ACSL4 (acyl-CoA synthetase long chain family member 4)
- ENO3 (enolase 3)
- CAV2 (caveolin 2)
- CAV1 (caveolin 1)
- RPS20 (ribosomal protein S20)
- ADSL (adenylosuccinate lyase)
- TPM2 (tropomyosin 2)
- ATP5F1A (ATP synthase F1 subunit alpha)
- HSP90B1 (heat shock protein 90 beta family member 1)
- ACADS (acyl-CoA dehydrogenase short chain)

Study: PMC3102668
